Gene list: ORGANELLE ENVELOPE
Species: Homo sapiens
Database: Enrichr library COMPARTMENTS Curated 2025
Set type: proteins located in a subcellular compartment
Resource: https://compartments.jensenlab.org/Search

Genes (999):
SMIM26, CASP8, CPOX, BAD, MICOS13, SPNS1, SLC22A4, MRPS27, MTX2, KPNB1, KLHDC2, ECSIT, TIMM17A, DCTN5, PARP11, CHCHD4, TOMM6, VPS4B, RNF43, DNM1L, TIMM29, COX16, NUP210, RGPD5, MRPL12,
FUNDC1, SLC30A1, CMC4, ACACB, UNC50, CLMN, UQCRC2, KGD4, MCU, COX18, CLIC1, NDUFAF6, SYNJ2BP, COASY, EXOG, L2HGDH, PMAIP1, NUP35, TOMM40L, TIMM21, TOMM22, COX14, BDH1, CRLS1, SMIM30,
CHCHD3, COX10, COA4, CYP1A1, MTMR9, CPNE1, MRPL36, NDUFS4, TMPO, CPT1B, ATP5MC2, AHCTF1, NDUFAF4, BCL2L11, SLC25A22, TOR3A, PCID2, MCUB, SLC8A3, MRPS23, NDUFB8, SFXN2, NUP54, KPNA4, MGARP,
SYNE2, OXA1L, HACD3, TMEM147, DHODH, ITSN1, MRPS17, ADCK1, TIMM50, S100A6, TOR4A, SDHAF3, SUN1, GAPDH, PRELID1, SLC25A47, RGPD8, IFI27L1, QTRT2, ACAD11, BNIP2, EPHA3, YEATS4, VDAC2, ULK1,
TMEM186, ATCAY, BAK1, ANKRD17, SLC16A3, ZNF547, STING1, SLC25A51, NDUFS3, RTN4, SLC44A1, MRPL18, TIMM8B, COX7A1, RGPD6, MPC1, SLC22A14, LGALS3, ADRA1B, NIPSNAP2, CHMP4B, MTLN, NDUFA11, PNPT1, NDUFS2,
AGFG1, MINDY4, LETM1, LMO7, HINT2, AIFM1, SMIM20, WDFY3, CENPV, DTL, ANXA11, NPIPB3, RCC1L, GRPEL1, ARL2BP, GATA6, GCH1, TMEM11, SCO1, PHF20, GNAZ, MRPL42, RTEL1, SLC8B1, TM7SF2,
RBMX2, MAD2L1BP, RCC1, KPNA1, CYB5A, FKBP8, ALAS2, MRPL55, SPATA18, MRPS22, IMMT, GPAT2, MRPL11, MRPL57, ATF6, GSDMD, SPATA19, TOMM20, SMPD4, COX6A1, MTCH2, RNASE7, UQCRH, DNAJC19, MPC2,
TRABD, ANGEL1, NUP210L, ATP5MGL, NDUFB2, CIBAR1, TENT4A, SEPTIN4, CLCA2, MED12, NUP155, AQP8, CSE1L, MRPL41, TMEM170A, TOMM40, SLC25A15, TOR1A, PGRMC2, PANK2, KPNA2, ETFDH, NDUFA8, RAB32, ZC3HC1,
PDE2A, MRPS16, KASH5, UQCRC1, RHOT2, COX5A, HSD3B2, PPOX, STARD13, ATXN3, MSTO1, MRPS14, GK2, GHRHR, TIMM9, LBR, BID, SDCBP, SIRT5, MRPL9, HAX1, MAJIN, RANBP3, IPO7, MRPL43,
COX6C, NUP50, NUP160, RAC2, APOO, NSMF, TRIAP1, SCO2, ADAP2, CHMP5, AKAP6, RNF144B, SREBF1, TMEM18, PLPP7, SLC29A3, IFI27, ACKR2, TIMM13, TMEM43, RNF123, CHMP6, TMEM120B, UBE2I, NDUFA1,
YWHAE, LEMD2, PPIF, NDUFS7, NDUFC2, MRPS18B, MRPL51, COQ2, CTDNEP1, CPT2, FXR1, UBC, COX11, NAPEPLD, ENY2, TERB1, ARL2, GHITM, MRPL40, NUP88, SDHA, MFN1, PARP8, NDUFB4, GATM,
COX17, WDR3, HABP4, BRIP1, LYRM7, TRIM27, PSEN1, NDUFV2, GPER1, ACADM, SLC25A38, SEPHS1, CHMP1B, MRPL20, COX7B, LDHD, SAMM50, BECN1, TXLNG, MICU2, NUP42, MAOB, MYO6, CKMT1A, TMEM177,
TIMM10B, SLC67A1, ATRAID, TMEM223, COX19, DNAJB12, APOOL, POM121C, COX6B1, IFI27L2, PHF8, UFL1, MRPL53, NEMP2, DMAC2L, SERPINA2, ABCB6, PUM2, AGK, UCP3, COA3, NDUFA6, TMEM38B, ATP5MJ, ACSL1,
DCTN1, MRPS7, LYPLA1, RDH13, MPL, BNIP1, ATP5MC1, CKMT1B, SLC25A27, NUDT9, SFXN1, UCP1, MPV17L2, MAPK8IP1, TOMM20L, ALDH18A1, EIF5AL1, MPV17, MRPS6, COXFA4, TOMM5, MRPL23, AGPAT5, ABL1, RMDN3,
SCRN1, MGST3, NR4A1, MRPS18C, PRODH2, FLVCR2, STOML2, MYOF, SLC25A6, FUNDC2, MRPS24, MRPL24, GPAM, TNPO3, ARL6IP6, FECH, AGPAT4, AGPAT3, ATP5F1A, CBX5, SFXN5, AKT1, UBA52, IMMP1L, FBXW11,
GRK5, ATP5ME, SLC25A33, LTC4S, FOXO3, MRPS25, YME1L1, COX8C, CEMIP, NDUFV3, TIMM23, PGAM5, ATPAF2, MLIP, NDUFA12, RANBP1, CDH5, PHB1, NDUFB10, OGDH, RHOD, UQCRQ, SLC25A10, ATP5F1D, TMC6,
COA5, NUP98, BNIP3, MCUR1, CHCHD1, MRPL13, PLAAT3, PMPCA, CLPB, RGPD4, TOMM34, MTARC1, POM121, CYP27B1, CETN3, FZD9, DMAC1, USP30, CCNI, MRPS11, TOMM7, TMEM242, VDAC3, SURF4, NDUFB1,
COA1, GUCY2F, COX6B2, IPO11, NDUFA3, CREB3L4, DLGAP3, TMEM14C, UQCC2, SFXN4, FLVCR1, VPS13A, SLC25A28, SENP1, BCL2L2-PABPN1, SLC35A4, LEMD3, DHFR2, ACAD9, CYP11A1, MTMR6, PDSS1, COQ7, CALR, SLC25A39,
ZNFX1, TRAP1, DPY19L2, HOOK2, TUFM, NXT1, MRPL54, GOLT1A, CLPX, MRPL52, GLE1, PLA2G4B, FATE1, CHCHD10, ATP5F1B, SEH1L, PINK1, NUP107, NME6, MRPS30, BOK, IRGM, VAT1, MIMS2, EFHD1,
PLSCR3, MYC, FAM209B, HIGD1A, PLD6, TREX1, ABCB10, ADRA1A, DHRS2, PARP1, PLA2G4A, MX2, SLC41A3, LMNA, NUP133, MTA1, ZBTB1, UTP18, ENO1, SLC25A19, CBX3, TAMM41, STARD7, NDUFC1, CUEDC2,
TYMS, ATAD3A, MAPK3, CYP2E1, RANBP2, COA8, NUP43, SIGMAR1, FIS1, DTX2, PTCD3, SLC25A32, SMDT1, TEPSIN, NUP62, DCAKD, SLC44A2, CASC3, PLRG1, CC2D1B, CEP131, AFG3L2, BCL2, DELE1, CCDC51,
IMMP2L, DES, COQ10A, TMEM38A, PLA2G4C, SFXN3, NDUFS5, NDUFB7, MTFP1, MRPL47, CNEP1R1, RNF103-CHMP3, PSEN2, PTGS2, FOXRED1, MRPL32, ATP11B, ACADVL, EPC1, UGT2B28, ALOX5AP, TYRO3, PTGER3, COX8A, TPGS1,
COX15, TUBB, QTRT1, COQ3, ACSL4, CLU, PIGBOS1, ATP5PO, CABS1, STMP1, MRPL16, POLA1, SMAD3, ATP5PD, DIABLO, SLC25A21, GDNF, SLC25A18, ITPRIP, UQCRB, TMEM53, PRELID2, MOAP1, CDS2, CHCHD2,
AURKAIP1, NLRX1, CYB5B, CYP11B1, MFF, MRPS2, SLC75A1, DNAJC2, MRPL3, KCNK9, CHMP2B, PHF11, NPC1, CYP24A1, NDUFS1, COQ4, LMNB1, UQCRFS1, TIMM8A, VDAC1, FAM156A, COQ10B, NDUFAF1, CENPF, COX4I2,
ATP1B4, NUP214, NRM, BLOC1S1, ANXA4, SPIRE1, TMEM168, VRK2, TTC19, MIEF2, NDUFB9, RGPD3, ATP5MF, ZNF354C, ATP5F1E, SPATA46, NUP85, SCAI, SLC22A3, BCL2L10, SLC25A42, TMEM126B, HTATIP2, BCL2L1, BAX,
PTRH2, RPS3, MRPL33, SYNE4, KPNA3, TIMM44, ACSL3, SLC39A9, DARS2, PET100, AEN, NEMP1, IPO5, MRPS21, MRPS9, DISP3, TMEM126A, MRPS15, DUX4, SLC25A31, RAB11FIP5, HMOX1, RAN, MX1, TXNL4A,
MLXIPL, NME3, BNIP3L, TMEM70, CHMP1A, NDUFAB1, ZNF383, MRS2, NDUFA13, BCL2A1, SNUPN, MRPL44, JPT1, LRRC59, MYO19, TOR1AIP2, PARP16, UCP2, HSPA9, SYNE1, OSBPL7, TOMM70, OSBPL3, INPP4A, ROGDI,
SLC9B2, MTARC2, WWTR1, RANGAP1, RAP1GAP2, DUSP2, ATP5MG, TAF3, FAM209A, SYNE3, AKIRIN1, FBXL4, MTX3, CHMP4C, SHMT2, MTG1, MRPL34, PRNP, MAD2L1, HOXA7, SUN3, PPP2R2B, MRPL30, TIGAR, PRICKLE1,
WTAP, NDUFB11, NDUFS8, MTG2, MAIP1, ALPL, ATP5F1C, MRPL39, TIMM10, BCL2L2, NLRP10, TIMMDC1, GRK2, COA7, LPIN1, NEU4, POM121L2, MRPL4, NUP153, COQ6, DNAJB2, COA6, SURF1, PARL, CETN2,
NNT, CKMT2, MCM3AP, PRELID3A, MRPS35, MRPL1, HTRA2, LRIF1, SDHC, TNKS, SMOX, NDUFAF5, MRPL49, ATPAF1, TIMM17B, SLC25A12, SUMO1, MAD1L1, NDC1, NDUFS6, RTN4IP1, DNASE1, PGRMC1, MICOS10, UQCR10,
RARS2, NDUFB3, AK9, MTOR, COX7A2, SLC25A13, CEP128, SQOR, RGPD1, TMEM97, ATP5PB, TNRC18, MRPL45, MTX1, SLC25A29, DNAJC15, GDAP1, MRPL17, REXO2, ABCB7, XPO7, MPC1L, PCM1, EXD2, DNAJC11,
NDUFA10, RSAD2, MRPL46, IPO8, SPG7, NGRN, MCL1, RNF6, DDX19B, CHCHD6, SLC25A11, RBM15B, MRPS26, RHOT1, SEC13, CHMP7, TERB2, ZNF224, XPO1, MRPL48, HADHB, APEH, PKN1, TIMM22, KLK6,
OSBPL6, GTF3C3, APP, MARCHF5, SLC25A3, NXT2, NDUFA9, COX4I1, NUP93, BUB1B-PAK6, NELL1, SORL1, MRPL58, ABCB8, BCS1L, SLC25A37, NDUFAF3, TMEM33, MRPL37, SLC25A5, SLC25A2, RAB40B, ERAL1, SLC30A9, SLC25A26,
MRPL19, POLR2M, THAP7, SPAST, ATP5MC3, SH3D19, TMEM14A, AK2, MTERF3, TNKS2, TMEM160, SMAD1, THOP1, ASPNAT, COX20, TMC8, RNASE3, RANBP3L, DHX37, NDUFB6, AIFM2, UQCR11, SULT1E1, ATAD1, RPS27A,
NDUFB5, ALOX5, ABCD1, COX7C, COX5B, SPART, DMPK, LMNTD1, PAFAH1B1, CCAR1, CYCS, ZBED1, EMD, SIRT1, MRGPRF, TPR, KMO, DNAJC30, MRPL15, NME4, HSD3B1, NRAS, GADD45GIP1, PDSS2, ARMC12,
AIFM3, CALR3, AMBRA1, TMEM14B, TBC1D20, FAM156B, NUTF2, MRPS31, MRPL50, CYB5R3, IRAG2, SRC, MRPL21, TOR1B, FZR1, MAPKAP1, CCND2, LRRK2, SLC25A1, GCHFR, SOD1, MAOA, ATP5PF, RETSAT, MRPS5,
MRPS33, MRPS10, PLAAT1, TMEM65, COQ5, HADHA, MAVS, OMA1, MRPL10, TMEM201, HSPD1, POMZP3, SLC30A2, UQCC5, DHCR7, COX6A2, MRPS34, TRMT10B, MRPS18A, RANBP17, RGPD2, CD163L1, BICD2, MICU1, NDUFA5,
SDHD, UQCC3, VPS13C, PHB2, MRPL14, MATR3, LRPPRC, GTPBP4, CHMP2A, ATPSCKMT, NDUFA7, MIURF, RPS6KB1, XPO4, BROX, MYOC, ROMO1, SLC25A16, GUCY2D, MFN2, SENP2, SUN2, MINDY3, AFG1L, PML,
CISD2, AAAS, BPHL, MRPL38, RB1CC1, ITGB4, GCAT, NDUFA2, TNMD, COQ9, CDK4, SLC25A14, TSPO, NRXN1, IKBKE, ABCF1, COX7A2L, SLC25A4, CEP89, PLPP6, NPAP1, MRPL35, TMX4, SLC25A46, NDUFV1,
NUP205, REPIN1, GPD2, IFI6, PAM16, MYORG, CPT1A, PRODH, MUL1, SH3BGRL2, UBB, TOR1AIP1, PLEKHN1, HCCS, UQCC1, BMF, BBC3, NDUFAF2, PARP6, VPS4A, NUP37, PRELID3B, SUN5, ATP5MK
